GO term: pharyngeal arch artery morphogenesis
Species: Rattus norvegicus
Database: Gene Ontology annotations
Description: The process in which the anatomical structures of a pharyngeal arch artery is generated and organized. The pharyngeal arch arteries are a series of six paired embryological vascular structures, the development of which give rise to several major arteries, such as the stapedial artery, the middle meningeal artery, the internal carotid artery and the pulmonary artery.
Identifier: GO:0061626
Parent terms: is a artery morphogenesis; part of pharyngeal system development
Aspect: biological process
Evidence codes: IEA electronic annotation; ISO sequence orthology

Genes annotated directly: acts upstream of or within, ISO (4):
Adgrf4 Adgrf5 Megf8 Smarca4

Genes annotated directly: involved in, ISO (5):
- Bmpr2 (bone morphogenetic protein receptor type 2)
- Ednra (endothelin receptor type A)
- Tgfb2 (transforming growth factor, beta 2)
- Nog (noggin)
- Bmp4 (bone morphogenetic protein 4)

Genes annotated directly: involved in, IEA; ISO (4):
- Hes1 (hes family bHLH transcription factor 1)
- Folr1 (folate receptor alpha)
- Bmpr1a (bone morphogenetic protein receptor type 1A)
- Edn1 (endothelin 1)

Shown not to apply (1):
- Bmpr2 : involved in, ISO
